Organism: Homo sapiens
Source: Harmonizome dataset DisGeNET Gene-Disease Associations
Set type: disease
Association: gene-disease associations curated from genetic association studies
Measurement: genetic association by data aggregation from genome-wide association and other genetic association studies

Genes (29):
- RIPPLY2 (ripply transcriptional repressor 2)
- ARID1A (AT-rich interaction domain 1A)
- SHOC2 (SHOC2 leucine rich repeat scaffold protein)
- WDR4 (WDR4 tRNA N7-guanosine methyltransferase non-catalytic subunit)
- LAGE3 (L antigen family member 3)
- TPRKB (TP53RK binding protein)
- TP53RK (TP53 regulating kinase)
- SMARCB1 (SWI/SNF related BAF chromatin remodeling complex subunit B1)
- ANKH (ANKH inorganic pyrophosphate transport regulator)
- ARID2 (AT-rich interaction domain 2)
- TRPV4 (transient receptor potential cation channel subfamily V member 4)
- MESP2 (mesoderm posterior bHLH transcription factor 2)
- NUP107 (nucleoporin 107)
- SMARCA4 (SWI/SNF related BAF chromatin remodeling complex subunit ATPase 4)
- NUP133 (nucleoporin 133)
- DLL3 (delta like canonical Notch ligand 3)
- HOXD13 (homeobox D13)
- LFNG (LFNG O-fucosylpeptide 3-beta-N-acetylglucosaminyltransferase)
- SOX11 (SRY-box transcription factor 11)
- SOX4 (SRY-box transcription factor 4)
- DPF2 (double PHD fingers 2)
- SMARCE1 (SWI/SNF related BAF chromatin remodeling complex subunit E1)
- WDR73 (WD repeat domain 73)
- PPP1CB (protein phosphatase 1 catalytic subunit beta)
- XYLT2 (xylosyltransferase 2)
- SMARCC2 (SWI/SNF related BAF chromatin remodeling complex subunit C2)
- ARID1B (AT-rich interaction domain 1B)
- OSGEP (O-sialoglycoprotein endopeptidase)
- HES7 (hes family bHLH transcription factor 7)

Set: Abnormality Of The Intervertebral Disk
An abnormality of the intervertebral disk. (Human Phenotype Ontology, HP_0005108)
Link: https://www.disgenet.org/browser/0/1/0/C4025249
